Organism: Mus musculus
Source: Mouse Genome Informatics, Mammalian Phenotype annotations of single-gene genotypes

Genes whose perturbation gives this phenotype (3):
- Atp2b2 (ATPase, Ca++ transporting, plasma membrane 2): Atp2b2<tm1Ges>/Atp2b2<tm1Ges> PMID:9668038
- Crybb2 (crystallin, beta B2): Crybb2<0377>/Crybb2<0377> PMID:18385073
- Kcnj6 (potassium inwardly-rectifying channel, subfamily J, member 6): Kcnj6<wv>/Kcnj6<wv>

Phenotype: increased Purkinje cell number
greater than normal number of neuronal cells that are located in the interface of the molecular and granular layers of the cerebellar cortex
Identifier: MP:0000879
Parent terms: is a abnormal Purkinje cell number; is a increased neuron number
